# Urease-IN-6

Organism: Homo sapiens
Source: Probes & Drugs

Targets (4):
- MAPT (microtubule associated protein tau): biochemical pActivity 4.55
- LMNA (lamin A/C): biochemical pActivity 4.45
- RORC (RAR related orphan receptor C): biochemical pActivity 4.88
- AMPC: biochemical pActivity 4.75
